Gene list: regulation of protein processing
Species: Homo sapiens
Database: Harmonizome dataset GO Biological Process Annotations 2023
Description: Any process that modulates the frequency, rate or extent of protein processing, any protein maturation process achieved by the cleavage of a peptide bond or bonds within a protein. (Gene Ontology, GO_0070613)
Link: http://amigo.geneontology.org/amigo/term/GO_0070613
Set type: biological process
Association: gene-biological process associations from curated gene annotations
Measurement: association by literature curation

Genes (26):
MAGEA3 NKD2 RNF139 NLRC4 USP17L2 PLAUR RHBDD1 SERPINE2 CHAC1 LRRK2 BAG2 PRNP ASTL SNX12 GAS1 ACP4 CLN3 TNP1 ADAM8 NLRP7 ANGPTL8 PRSS37 PLAU RUNX1 TNP2
CCBE1
